Organism: Homo sapiens
Source: Enrichr library Jensen COMPARTMENTS
Set type: proteins located in a subcellular compartment
Resource: http://compartments.jensenlab.org/

Genes (34):
- AASDHPPT (aminoadipate-semialdehyde dehydrogenase-phosphopantetheinyl transferase)
- ACP3 (acid phosphatase 3)
- ACSM3 (acyl-CoA synthetase medium chain family member 3)
- ADARB1 (adenosine deaminase RNA specific B1)
- ADM (adrenomedullin)
- AHCY (adenosylhomocysteinase)
- AKNA (AT-hook transcription factor)
- ANKRD42 (ankyrin repeat domain 42)
- ARAF (A-Raf proto-oncogene, serine/threonine kinase)
- ASZ1 (ankyrin repeat, SAM and basic leucine zipper domain containing 1)
- BRD3 (bromodomain containing 3)
- CFC1 (cryptic, EGF-CFC family member 1)
- CTTNBP2 (cortactin binding protein 2)
- CYCS (cytochrome c, somatic)
- CYP19A1 (cytochrome P450 family 19 subfamily A member 1)
- DECR1 (2,4-dienoyl-CoA reductase 1)
- GNRH1 (gonadotropin releasing hormone 1)
- HK1 (hexokinase 1)
- KARS1 (lysyl-tRNA synthetase 1)
- LLPH (LLP homolog, long-term synaptic facilitation factor)
- MCAT (malonyl-CoA-acyl carrier protein transacylase)
- MED12 (mediator complex subunit 12)
- MTM1 (myotubularin 1)
- MTRR (5-methyltetrahydrofolate-homocysteine methyltransferase reductase)
- OTC (ornithine transcarbamylase)
- OXSM (3-oxoacyl-ACP synthase, mitochondrial)
- PDE12 (phosphodiesterase 12)
- REM1 (RRAD and GEM like GTPase 1)
- RPGR (retinitis pigmentosa GTPase regulator)
- SERPINA4 (serpin family A member 4)
- STS (steroid sulfatase)
- TCFL5 (transcription factor like 5)
- TCOF1 (treacle ribosome biogenesis factor 1)
- TXN (thioredoxin)

Gene set: Type II polyketide synthase complex
